Organism: Homo sapiens
Source: singleCellBase
Tissue: Kidney

Markers, PMID 31303547 (4):
RPS19 LTL AQP2 CDH1

Cell type: Distal cells, Kidney
Papers: Generation of Human PSC-Derived Kidney Organoids with Patterned Nephron Segments and a De Novo Vascular Network
